# leucine-sensitive hypoglycemia of infancy

Organism: Drosophila melanogaster
Source: Alliance of Genome Resources disease annotations
Evidence codes: IEA electronic annotation

An amino acid metabolic disorder characterized by development of hypoglycemia after high-protein feedings or leucine infusion that has material basis in heterozygous mutation in the SUR1 gene on chromosome 11p15.1.

Associated genes (1):
- Sur (Sulfonylurea receptor): implicated via orthology, IEA based on ABCC8 (Hsa)

Identifier: DOID:0112262
Synonyms: leucine-induced hypoglycemia; LIH
Parent terms: is a autosomal dominant disease; is a amino acid metabolic disorder; is a hypoglycemia
